Gene list: ARTHROGRYPOSIS, DISTAL, TYPE 2B
Species: Homo sapiens
Database: Enrichr library DisGeNET
Set type: genes associated with a disease
Resource: https://www.disgenet.org

Genes (11):
FBN2 HIF1A HIF3A MYH3 NALCN PIEZO2 SIRT1 SLC3A2 TNNI2 TNNT3 TPM2
